Phenotype: sensitive to tetramethylammonium
Species: Schizosaccharomyces pombe
Database: PomBase single-locus phenotype annotations
Description: A phenotype observed in the vegetative growth phase of the life cycle in which cells show increased sensitivity to tetramethylammonium. Cells stop growing (and may die) at a concentration of tetramethylammonium that allows wild type cells to grow.
Identifier: FYPO:0006225
Synonyms: hypersensitive to tetramethylammonium; sensitive to tetramethylammonium during vegetative growth; sensitive to TMA
Parent terms: is a increased sensitivity to chemical during vegetative growth

Genes whose perturbation gives this phenotype (3):
- hal4 (serine/threonine protein kinase Hal4): hal4-1 (amino_acid_mutation, Not assayed or wild type, cell growth assay) PMID:16164595; hal4delta (deletion, cell growth assay) PMID:16164595
- trk1 (plasma membrane potassium ion transmembrane transporter Trk1): trk1delta (deletion, cell growth assay) PMID:16164595
- trk2 (plasma membrane potassium ion transmembrane transporter Trk2): trk2delta (deletion, cell growth assay) PMID:16164595
